positive regulation of pyrroline-5-carboxylate reductase activity (GO:1903168)
Homo sapiens, miEAA, GO Annotations indirect mature

microRNAs (12):
hsa-miR-5680 hsa-miR-3674 hsa-miR-203a-3p hsa-miR-4438 hsa-miR-6806-5p hsa-miR-3929 hsa-miR-222-3p hsa-miR-26b-5p hsa-miR-135b-3p hsa-miR-4478 hsa-miR-92b-3p hsa-miR-92a-3p
